Organism: Homo sapiens
Source: Human Phenotype Ontology gene annotations

Genes with this phenotype in their diseases (2):
- LMOD2 (leiomodin 2): cardiomyopathy, dilated, 2G (OMIM:619897, 1/2)
- TNNT2 (troponin T2, cardiac type): cardiomyopathy, familial restrictive, 3 (OMIM:612422, 1/1)

Genes in whose patients this phenotype was looked for and not seen (1):
- GYS1 (glycogen synthase 1): glycogen storage disease due to muscle and heart glycogen synthase deficiency (OMIM:611556, 0/1)

Phenotype: Myocardial sarcomeric disarray
A disruption of the structure of the sarcomeres of cardiomyocytes. The sarcomere is the repeating unit between two Z lines comprised largely of myosin and actin that mediates contractility, and normally sarcomeres are aligned with the long axis of cells, with the Z bands being in register throughout the length of the cardiac myocytes.
Identifier: HP:0031333
Synonyms: Cardiac biopsy: myocyte disarray; Cardiomyocyte disarray; Myocardial sarcomere disarray
Parent terms: is a Abnormal cardiomyocyte morphology
